Organism: Xenopus tropicalis
Source: Gene Ontology annotations
Aspect: molecular function
Evidence codes: IBA biological aspect of ancestor

Genes annotated directly (1):
- tmem165 (transmembrane protein 165): enables, IBA

Further genes annotated to more specific terms (109):
- atp2a3 (ATPase sarcoplasmic/endoplasmic reticulum Ca2+ transporting 3)
- atp2b4 (ATPase plasma membrane Ca2+ transporting 4)
- tmbim1 (transmembrane BAX inhibitor motif containing 1)
- cacna1e (calcium channel, voltage-dependent, R type, alpha 1E subunit)
- cacna2d2 (calcium voltage-gated channel auxiliary subunit alpha2delta 2)
- cacng1 (calcium channel, voltage-dependent, gamma subunit 1)
- slc24a3 (solute carrier family 24 (sodium/potassium/calcium exchanger), member 3)
- LOC116412277 (transient receptor potential cation channel subfamily V member 6-like)
- tmco1 (transmembrane and coiled-coil domains 1)
- cacng4 (calcium channel, voltage-dependent, gamma subunit 4)
- cacna1g (calcium channel, voltage-dependent, T type, alpha 1G subunit)
- slc8a2 (solute carrier family 8 member A2)
- cat1
- LOC100488346
- trpc4 (transient receptor potential cation channel, subfamily C, member 4)
- itpr2 (inositol 1,4,5-trisphosphate receptor, type 2)
- trpv6 (transient receptor potential cation channel, subfamily V, member 6)
- cacna2d1 (calcium channel, voltage-dependent, alpha 2/delta subunit 1)
- XB5937757 (uncharacterized XB5937757)
- cacna1i (calcium channel, voltage-dependent, T type, alpha 1I subunit)
- trpm2l (transient receptor potential cation channel, subfamily M, member 2 like)
- trpc6 (transient receptor potential cation channel, subfamily C, member 6)
- faim2 (Fas apoptotic inhibitory molecule 2)
- cacng7 (calcium channel, voltage-dependent, gamma subunit 7)
- trpv5 (transient receptor potential cation channel, subfamily V, member 5)
- trpc3 (transient receptor potential cation channel, subfamily C, member 3)
- cacna2d3 (calcium channel, voltage-dependent, alpha 2/delta subunit 3)
- mcu (mitochondrial calcium uniporter)
- slc8a1 (solute carrier family 8 (sodium/calcium exchanger), member 1)
- cacng8 (calcium channel, voltage-dependent, gamma subunit 8)
- trpv4l (transient receptor potential cation channel, subfamily V, member 4 like, gene 1)
- tmbim4 (transmembrane BAX inhibitor motif containing 4)
- tmem123 (transmembrane protein 123)
- trpm3 (transient receptor potential cation channel, subfamily M, member 3)
- orai2 (ORAI calcium release-activated calcium modulator 2)
- trpv4l.3 (transient receptor potential cation channel, subfamily V, member 4 like, gene 3)
- trpv4 (transient receptor potential cation channel, subfamily V, member 4)
- trpm6 (transient receptor potential cation channel, subfamily M, member 6)
- cacna1f (calcium channel, voltage-dependent, L type, alpha 1F subunit)
- slc24a2 (solute carrier family 24 member 2)
- LOC100487899 (sodium/calcium exchanger 1)
- cachd1 (cache domain containing 1)
- atp2b3 (ATPase, Ca++ transporting, plasma membrane 3)
- trpm7 (transient receptor potential cation channel subfamily M member 7)
- XB5813854 (provisional ortholog of ankyrin repeat domain 52)
- trpv3 (transient receptor potential cation channel, subfamily V, member 3)
- slc8a3 (solute carrier family 8 (sodium/calcium exchanger), member 3)
- pkd1l2 (polycystin 1 like 2 (gene/pseudogene))
- cacnb3 (calcium channel, voltage-dependent, beta 3 subunit)
- trpc5 (transient receptor potential cation channel, subfamily C, member 5)
- cacna2d4 (calcium channel, voltage-dependent, alpha 2/delta subunit 4)
- nalf1 (NALCN channel auxiliary factor 1)
- cacnb1 (calcium channel, voltage-dependent, beta 1 subunit)
- cacna1b (calcium voltage-gated channel subunit alpha1 B)
- pkd2l1 (polycystic kidney disease 2-like 1)
- pkd1l3 (polycystin 1 like 3, transient receptor potential channel interacting)
- atp2a1 (ATPase, Ca++ transporting, cardiac muscle, fast twitch 1)
- cacnb4 (calcium channel, voltage-dependent, beta 4 subunit)
- atp2b2 (ATPase plasma membrane Ca2+ transporting 2)
- cacna1a (calcium channel, voltage-dependent, P/Q type, alpha 1A subunit)
- trpv4l.2 (transient receptor potential cation channel, subfamily V, member 4 like, gene 2)
- itpr3 (inositol 1,4,5-trisphosphate receptor, type 3)
- trpm1 (transient receptor potential cation channel subfamily M member 1)
- nalf2 (NALCN channel auxiliary factor 2)
- LOC100497855
- itpr1 (inositol 1,4,5-trisphosphate receptor type 1)
- tmc1 (transmembrane channel like 1)
- cacna1c (calcium channel, voltage-dependent, L type, alpha 1C subunit)
- atp2a2 (ATPase, Ca++ transporting, cardiac muscle, slow twitch 2)
- atp2c2 (ATPase, Ca++ transporting, type 2C, member 2)
- XB5892783 (provisional ortholog of transient receptor potential cation channel subfamily M member 7)
- trpc2 (transient receptor potential cation channel subfamily C member 2)
- mcub (mitochondrial calcium uniporter dominant negative beta subunit)
- LOC105947301 (transient receptor potential cation channel subfamily V member 6)
- atp2b1 (ATPase, Ca++ transporting, plasma membrane 1)
- tmc2l (transmembrane channel like 2 like)
- slc24a5 (solute carrier family 24 member 5)
- mcoln3 (mucolipin TRP cation channel 3)
- LOC101734375 (transient receptor potential cation channel subfamily V member 6)
- ryr1 (ryanodine receptor 1 (skeletal))
- atp2c1 (ATPase, Ca++ transporting, type 2C, member 1)
- mcoln2 (mucolipin TRP cation channel 2)
- tmbim6 (transmembrane BAX inhibitor motif containing 6)
- pkd2 (polycystin 2, transient receptor potential cation channel)
- ghitm (growth hormone inducible transmembrane protein)
- cacng3 (calcium channel, voltage-dependent, gamma subunit 3)
- orai1 (ORAI calcium release-activated calcium modulator 1)
- trpm2 (transient receptor potential cation channel, subfamily M, member 2)
- inhbc (inhibin subunit beta C)
- trpc1 (transient receptor potential cation channel, subfamily C, member 1)
- trpv2 (transient receptor potential cation channel, subfamily V, member 2)
- tmem37 (transmembrane protein 37)
- cacna1s (calcium channel, voltage-dependent, L type, alpha 1S subunit)
- LOC116411739
- grina (glutamate ionotropic receptor NMDA type subunit associated protein 1)
- LOC100494817 (transient receptor potential cation channel subfamily V member 4)
- trpm8 (transient receptor potential cation channel, subfamily M, member 8)
- trpv1 (transient receptor potential cation channel, subfamily V, member 1)
- cacng5 (calcium channel, voltage-dependent, gamma subunit 5)
- cacng2 (calcium channel, voltage-dependent, gamma subunit 2)
- ryr3 (ryanodine receptor 3)
- cacna1h (calcium channel, voltage-dependent, T type, alpha 1H subunit)
- letm1 (leucine zipper-EF-hand containing transmembrane protein 1)
- slc24a4 (solute carrier family 24 member 4)
- LOC100127794
- slc24a1 (solute carrier family 24 member 1)
- mcoln1 (mucolipin TRP cation channel 1)
- LOC105947252 (polycystic kidney disease protein 1-like 2)
- cacnb2 (calcium channel, voltage-dependent, beta 2 subunit)

GO term: calcium ion transmembrane transporter activity
Enables the transfer of calcium (Ca) ions from one side of a membrane to the other.
Identifier: GO:0015085
Parent terms: is a metal ion transmembrane transporter activity
Child terms with annotated genes: calcium channel activity (91); P-type calcium transporter activity (10); calcium:monoatomic cation antiporter activity (13)
